# Enterovirus D 3D-POL

Organism: Homo sapiens
Source: Enrichr library Virus-Host PPI P-HIPSTer 2020
Set type: human proteins that interact, or are predicted to interact, with a virus or viral protein
Resource: http://phipster.org/

Genes (59):
- TRIB3 (tribbles pseudokinase 3)
- EGFR (epidermal growth factor receptor)
- H2AC7 (H2A clustered histone 7)
- H2AC4 (H2A clustered histone 4)
- YWHAQ (tyrosine 3-monooxygenase/tryptophan 5-monooxygenase activation protein theta)
- APP (amyloid beta precursor protein)
- SUMO2 (small ubiquitin like modifier 2)
- NPM1 (nucleophosmin 1)
- TP53 (tumor protein p53)
- SMARCA5 (SNF2 related chromatin remodeling ATPase 5)
- CUL1 (cullin 1)
- YWHAZ (tyrosine 3-monooxygenase/tryptophan 5-monooxygenase activation protein zeta)
- H2AC11 (H2A clustered histone 11)
- H2AX (H2A.X variant histone)
- H2AC25 (H2A clustered histone 25)
- TAP2 (transporter 2, ATP binding cassette subfamily B member)
- HBM (hemoglobin subunit mu)
- CD8A (CD8 subunit alpha)
- STAT3 (signal transducer and activator of transcription 3)
- RAD23B (RAD23 nucleotide excision repair protein B)
- PLS3 (plastin 3)
- POU2F1 (POU class 2 homeobox 1)
- ATM (ATM serine/threonine kinase)
- CAND1 (cullin associated and neddylation dissociated 1)
- ESR1 (estrogen receptor 1)
- UBD (ubiquitin like modifier D)
- CDK2 (cyclin dependent kinase 2)
- YWHAH (tyrosine 3-monooxygenase/tryptophan 5-monooxygenase activation protein eta)
- SF3A1 (splicing factor 3a subunit 1)
- ALB (albumin)
- SFN (stratifin)
- HSPA4 (heat shock protein family A (Hsp70) member 4)
- H2AC14 (H2A clustered histone 14)
- GRB2 (growth factor receptor bound protein 2)
- YWHAB (tyrosine 3-monooxygenase/tryptophan 5-monooxygenase activation protein beta)
- H2AC18 (H2A clustered histone 18)
- ACBD7 (acyl-CoA binding domain containing 7)
- H2AJ (H2A.J histone)
- H2AC6 (H2A clustered histone 6)
- H2AC1 (H2A clustered histone 1)
- ACTN1 (actinin alpha 1)
- CUL3 (cullin 3)
- SKP1 (S-phase kinase associated protein 1)
- EZR (ezrin)
- ACTN4 (actinin alpha 4)
- ING2 (inhibitor of growth family member 2)
- CTNNB1 (catenin beta 1)
- CYC1 (cytochrome c1)
- YWHAG (tyrosine 3-monooxygenase/tryptophan 5-monooxygenase activation protein gamma)
- BRCA1 (BRCA1 DNA repair associated)
- PSMD1 (proteasome 26S subunit, non-ATPase 1)
- H2AC12 (H2A clustered histone 12)
- UBC (ubiquitin C)
- ELAVL1 (ELAV like RNA binding protein 1)
- ATP1B1 (ATPase Na+/K+ transporting subunit beta 1)
- MSN (moesin)
- H2AC20 (H2A clustered histone 20)
- SQSTM1 (sequestosome 1)
- BAG3 (BAG cochaperone 3)
